Organism: Drosophila melanogaster
Source: FlyEnrichr library GO Biological Process GeneRIF
Set type: genes linked to the term through PubMed papers that mention both

Genes (11):
aop, ari-1, beat-Ia, CanA1, mir-305, mir-9a, Notum, park, Sidpn, up, wg

Gene set: muscle tissue development (GO:0060537)
